Gene set: O-acyltransferase activity
Species: Homo sapiens
Database: Harmonizome dataset GO Molecular Function Annotations 2025
Description: Catalysis of the transfer of an acyl group to an oxygen atom on the acceptor molecule. (Gene Ontology, GO_0008374)
Link: http://amigo.geneontology.org/amigo/term/GO:0008374
Set type: molecular function
Association: gene-molecular function associations from curated gene annotations
Measurement: association by literature curation

Genes (33):
AWAT1, AWAT2, CRLS1, DGAT2L6, GPAM, GPAT2, GPAT3, GPAT4, HHAT, LCAT, LCLAT1, LPCAT1, LPCAT2, LPCAT3, LPCAT4, LPGAT1, LRAT, MBOAT1, MBOAT2, MBOAT4, MBOAT7, PIGW, PLA2G15, PLA2G4A, PLA2G4C,
PLAAT1, PNPLA2, PNPLA3, PNPLA4, PRDX5, SOAT1, SOAT2, TAFAZZIN
